Gene list: Planktonic_cell
Species: Homo sapiens
Database: Enrichr library Jensen TISSUES
Set type: genes or proteins expressed in a tissue or cell type
Resource: http://tissues.jensenlab.org/

Genes (21):
ADSL, APEX2, BRSK1, CCDC112, CCDC85B, CDAN1, CDR1, COPB1, CUTC, DNAH12, GPR162, HSPD1, HSPE1, JPH2, LLGL1, MLF2, PLB1, PRADC1, RAD51, SEPHS1, SMOX
